KIAA2012 (Homo sapiens): relations recorded in curated interaction databases

KIAA2012 interacts with SMC1A (BioGRID) [PMID 31010829]; STAG2 (BioGRID) [PMID 31010829].